Organism: Gallus gallus
Source: miEAA, miRBase Seed family mature

microRNAs (1):
- gga-miR-12294-3p

microRNA set: CAAGCCU
